# hsa-miR-3614-5p

Organism: Homo sapiens
Source: DIANA-TarBase v9

Targets supported by HITS-CLIP (198):
DOCK6, ANP32B, PRRC2B, SETBP1, ZCCHC14, NPTN, KIF2A, TRAPPC10, DHX9, REXO5, NKTR, SDC4, AP3M1, SECISBP2L, NDFIP1, AKAP1, CSK, DIP2B, ZNF281, QRICH1, ENSG00000290315, USP32, RNF11, GUSB, EFNA3,
DST, SMAD6, CEP95, SMCR8, OPA1, PATL1, PIK3R1, USP21, RALGPS2, SCRN3, NOP9, PPM1L, SNRNP200, PIM2, MARCHF9, TNPO2, NDUFAB1, PLEC, MATR3, TSLIG3B, AGPAT5, FBRS, SYNE2, MAPK1IP1L, PURA,
UBQLN2, C5orf22, DDX3X, CCT8, RAF1, FKBP9, SPTBN1, WDR59, NCOR1, SP1, DDIT4, GRK2, IRF2BPL, CTNNA1, PHF8, PLEKHA3, BICRAL, CREBBP, PIEZO1, RBM14-RBM4, FBXO45, NISCH, SIAH2, SUSD4, ENSG00000289720,
AQR, SALL4, PPP2R5C, ACVR1, TRIM36, NUDT14, GPD2, MTDH, HBP1, KLHL42, BAG3, KRT8, CCND1, UBFD1, RPL36A-HNRNPH2, TRAP1, CNOT6L, KMT2C, TMEM248, ZHX1, HIC2, SCYL1, ADNP, PRELID3B, JADE1,
PITPNA, CTCF, NCKAP1, AMOTL2, HCFC1, HIPK2, USP54, TJP1, ACTN4, ZMYM3, IARS1, TRPM7, PLEKHH1, RNF20, FNDC3A, SLK, BPTF, MAT2A, KDM3B, TFG, DIAPH1, ARHGEF38, USP8, AVL9, MAP4,
DPAGT1, HECTD1, ITCH, DENND4C, PPP6R3, MLEC, L1CAM, AGFG1, GMPS, INHBB, BTBD7, OXR1, YWHAG, HMCN1, BIRC6, PREP, SENP6, CAND1, ZFAT, BCL7B, HMGB2, HADHA, ZMYM2, TMEM183A, MET,
SETD5, PHKG2, RBBP7, RPS14, EIPR1, COPS4, FASN, ANKRD17, KPNB1, USP34, BBX, NET1, FAM13B, PPP3R1, PTAR1, MAN2A1, USP7, ASXL2, ETFA, ATG2B, DOK4, ACSS2, PIAS1, GNPAT, STRN4,
NBEAL1, ARL6IP1, PHKA2, MAML1, SERPINB6, RPS6KL1, XPO7, ENSG00000288894, CKAP5, SNRPD2, POMT2, ATXN2L, POMP, CNOT4, TTPAL, EMC6, GPR27, EMSY, TOB2, SRGAP3, CLTC, MDN1, NUP188

Targets supported by HITS-CLIP, PAR-CLIP (2):
PNN, HNRNPH2

Targets supported by PAR-CLIP (23):
- LGALS1 (galectin 1)
- TCERG1 (transcription elongation regulator 1)
- DIDO1 (death inducer-obliterator 1)
- CDYL (chromodomain Y like)
- RAB9A (RAB9A, member RAS oncogene family)
- CDC7 (cell division cycle 7)
- CYFIP2 (cytoplasmic FMR1 interacting protein 2)
- PITPNM1 (phosphatidylinositol transfer protein membrane associated 1)
- DCPH1 (damage control phosphatase 1)
- HLA-DQA1 (major histocompatibility complex, class II, DQ alpha 1)
- CHD9 (chromodomain helicase DNA binding protein 9)
- BAZ2A (bromodomain adjacent to zinc finger domain 2A)
- TOB1 (transducer of ERBB2, 1)
- ZC3H12C (zinc finger CCCH-type containing 12C)
- TNFSF11 (TNF superfamily member 11)
- NUF2 (NUF2 component of NDC80 kinetochore complex)
- KLF10 (KLF transcription factor 10)
- EHD1 (EH domain containing 1)
- YWHAZ (tyrosine 3-monooxygenase/tryptophan 5-monooxygenase activation protein zeta)
- ST3GAL2 (ST3 beta-galactoside alpha-2,3-sialyltransferase 2)
- H3-3B (H3.3 histone B)
- DDX17 (DEAD-box helicase 17)
- UQCRQ (ubiquinol-cytochrome c reductase complex III subunit VII)
